microRNA set: IGHVII-28-1
Species: Homo sapiens
Database: miEAA, NPInter precursor

microRNAs (2):
hsa-mir-148a, hsa-mir-148b
